Relations of Homo sapiens ENTREP3 in MSigDB transcription factor motif sets, through Pathway Commons

ENTREP3 has its expression controlled by MAZ; MYOD1; PAX2; TCF3.